positive regulation of aggregate size involved in sorocarp development
Dictyostelium discoideum, Gene Ontology annotations

Any process that increases the size of the aggregate formed during sorocarp formation.

Identifier: GO:0031159
Synonyms: up regulation of aggregate size; up-regulation of aggregate size; upregulation of aggregate size
Parent terms: is a regulation of aggregate size involved in sorocarp development
Aspect: biological process
Evidence codes: IGI genetic interaction; IMP mutant phenotype; TAS traceable author statement

Genes annotated directly (3):
- smlA (hypothetical protein): acts upstream of or within, TAS PMID:15366765; IGI with sslA1 PMID:17660362
- amtA (ammonium transporter): acts upstream of or within, IMP PMID:17951519
- sslA1 (suppressor of smlA): acts upstream of or within, IGI with smlA PMID:17660362; IMP PMID:17660362
